# MP:0004469 abnormal zygomatic arch morphology

Organism: Mus musculus
Source: Enrichr library MGI Mammalian Phenotype 2017
Set type: genes associated with a phenotype

Genes (9):
- Cebpb (CCAAT/enhancer binding protein beta)
- Chrd (chordin)
- Ednra (endothelin receptor type A)
- Gja1 (gap junction protein, alpha 1)
- Idua (iduronidase, alpha-L)
- Tbx1 (T-box 1)
- Lmna (lamin A)
- Tcof1 (treacle ribosome biogenesis factor 1)
- Zmpste24 (zinc metallopeptidase, STE24)
